Set: C8166
Species: Homo sapiens
Database: Harmonizome dataset CCLE Cell Line Gene CNV Profiles
Set type: cell line
Association: gene-cell line associations by copy number variation of gene across cell lines
Measurement: copy number variation by microarray

High copy number (141):
- AKAP13 (A-kinase anchoring protein 13)
- POLR3E (RNA polymerase III subunit E)
- ADGRB3 (adhesion G protein-coupled receptor B3)
- NALCN (sodium leak channel, non-selective)
- RABGAP1L (RAB GTPase activating protein 1 like)
- SLC35E2A (solute carrier family 35 member E2A (pseudogene))
- CDK11B (cyclin dependent kinase 11B)
- CDK11A (cyclin dependent kinase 11A)
- SNX29 (sorting nexin 29)
- CEP170 (centrosomal protein 170)
- GOLGA6L9 (golgin A6 family like 9)
- RPS17 (ribosomal protein S17)
- SV2C (synaptic vesicle glycoprotein 2C)
- UBE2Q2P2 (UBE2Q2 pseudogene 2)
- GALM (galactose mutarotase)
- SRSF7 (serine and arginine rich splicing factor 7)
- CSMD1 (CUB and Sushi multiple domains 1)
- LINC02915 (long independently transcribed non-coding RNA 2915)
- JMJD7 (jumonji domain containing 7)
- JMJD7-PLA2G4B (JMJD7-PLA2G4B readthrough)
- PLA2G4B (phospholipase A2 group IVB)
- TSLIG3B (tRNA splicing ligase complex subunit 3B)
- LINC02694 (long independently transcribed non-coding RNA 2694)
- RASGRP1 (RAS guanyl releasing protein 1)
- SPRED1 (sprouty related EVH1 domain containing 1)
- EHD4 (EH domain containing 4)
- MIR4310 (microRNA 4310)
- MAPKBP1 (mitogen-activated protein kinase binding protein 1)
- PLA2G4D (phospholipase A2 group IVD)
- MRPL42P5 (mitochondrial ribosomal protein L42 pseudogene 5)
- PLA2G4E (phospholipase A2 group IVE)
- RPUSD2 (RNA pseudouridine synthase domain containing 2)
- KNSTRN (kinetochore localized astrin (SPAG5) binding protein)
- DISP2 (dispatched RND transporter family member 2)
- PHGR1 (proline, histidine and glycine rich 1)
- GPR176 (G protein-coupled receptor 176)
- ITPKA (inositol-trisphosphate 3-kinase A)
- CCDC9B (coiled-coil domain containing 9B)
- ANKRD63 (ankyrin repeat domain 63)
- SRP14 (signal recognition particle 14)
- EIF2AK4 (eukaryotic translation initiation factor 2 alpha kinase 4)
- LTK (leukocyte receptor tyrosine kinase)
- TYRO3 (TYRO3 protein tyrosine kinase)
- MIR626 (microRNA 626)
- MGA (MAX dimerization protein MGA)
- SPTBN5 (spectrin beta, non-erythrocytic 5)
- IVD (isovaleryl-CoA dehydrogenase)
- BAHD1 (bromo adjacent homology domain containing 1)
- CHST14 (carbohydrate sulfotransferase 14)
- MIR627 (microRNA 627)
- TMCO5A (transmembrane and coiled-coil domains 5A)
- TMEM87A (transmembrane protein 87A)
- RTF1 (RTF1 homolog, Paf1/RNA polymerase II complex component)
- OIP5-AS1 (OIP5 antisense RNA 1)
- CHP1 (calcineurin like EF-hand protein 1)
- OIP5 (Opa interacting protein 5)
- NUSAP1 (nucleolar and spindle associated protein 1)
- NDUFAF1 (NADH:ubiquinone oxidoreductase complex assembly factor 1)
- PAK6 (p21 (RAC1) activated kinase 6)
- PAK6-AS1 (PAK6 antisense RNA 1)
- BUB1B (BUB1 mitotic checkpoint serine/threonine kinase B)
- PLCB2 (phospholipase C beta 2)
- BMF (Bcl2 modifying factor)
- RPAP1 (RNA polymerase II associated protein 1)
- EXD1 (exonuclease 3'-5' domain containing 1)
- LRRC57 (leucine rich repeat containing 57)
- HAUS2 (HAUS augmin like complex subunit 2)
- GANC (glucosidase alpha, neutral C)
- THBS1 (thrombospondin 1)
- CAPN3 (calpain 3)
- CDAN1 (codanin 1)
- VPS39 (VPS39 subunit of HOPS complex)
- UBR1 (ubiquitin protein ligase E3 component n-recognin 1)
- PLA2G4F (phospholipase A2 group IVF)
- TTBK2 (tau tubulin kinase 2)
- TSTD3P (thiosulfate sulfurtransferase like domain containing 3, pseudogene)
- MCHR2-AS1 (MCHR2 antisense RNA 1)
- TSG1 (tumor suppressor TSG1)
- SRP14-DT (SRP14 divergent transcript)
- GPR63 (G protein-coupled receptor 63)
- NDUFAF4 (NADH:ubiquinone oxidoreductase complex assembly factor 4)
- EPHA7 (EPH receptor A7)
- UFL1 (UFM1 specific ligase 1)
- FHL5 (four and a half LIM domains 5)
- SNAP23 (synaptosome associated protein 23)
- MIR511 (microRNA 511)
- ZNF106 (zinc finger protein 106)
- COQ3 (coenzyme Q3, methyltransferase)
- USP45 (ubiquitin specific peptidase 45)
- STARD9 (StAR related lipid transfer domain containing 9)
- PNISR (PNN interacting serine and arginine rich protein)
- ZSCAN29 (zinc finger and SCAN domain containing 29)
- TGM7 (transglutaminase 7)
- MAPDA (N6-Methyl-AMP deaminase)
- LCMT2 (leucine carboxyl methyltransferase 2)
- TGM5 (transglutaminase 5)
- EPB42 (erythrocyte membrane protein band 4.2)
- TMEM62 (transmembrane protein 62)
- CCNDBP1 (cyclin D1 binding protein 1)
- CCNC (cyclin C)
- FAXC (failed axon connections homolog, metaxin like GST domain containing)
- CSNK1A1P1 (casein kinase 1 alpha 1 pseudogene 1)
- MCHR2 (melanin concentrating hormone receptor 2)
- PRDM13 (PR/SET domain 13)
- TUBGCP4 (tubulin gamma complex component 4)
- CCDC32 (coiled-coil domain containing 32)
- MMS22L (MMS22 like, DNA repair protein)
- KLHL32 (kelch like family member 32)
- FSIP1 (fibrous sheath interacting protein 1)
- KNL1 (kinetochore scaffold 1)
- RAD51-AS1 (RAD51 antisense RNA 1)
- C15orf62 (chromosome 15 open reading frame 62)
- DNAJC17 (DnaJ heat shock protein family (Hsp40) member C17)
- GCHFR (GTP cyclohydrolase I feedback regulator)
- RMDN3 (regulator of microtubule dynamics 3)
- ELL3 (elongation factor for RNA polymerase II 3)
- ZFYVE19 (zinc finger FYVE-type containing 19)
- LOC145845 (uncharacterized LOC145845)
- MIR4510 (microRNA 4510)
- TP53BP1 (tumor protein p53 binding protein 1)
- POU3F2 (POU class 3 homeobox 2)
- FBXL4 (F-box and leucine rich repeat protein 4)
- MIR1282 (microRNA 1282)
- SERINC4 (serine incorporator 4)
- HYPK (huntingtin interacting protein K)
- MFAP1 (microfibril associated protein 1)
- SERF2 (small EDRK-rich factor 2)
- SERF2-C15ORF63 (SERF2-C15orf63 readthrough)
- SIM1 (SIM bHLH transcription factor 1)
- GJD2 (gap junction protein delta 2)
- MIR2113 (microRNA 2113)
- DPH6-DT (DPH6 divergent transcript)
- RAD51 (RAD51 recombinase)
- PPP1R14D (protein phosphatase 1 regulatory inhibitor subunit 14D)
- PDIA3 (protein disulfide isomerase family A member 3)
- MEIS2 (Meis homeobox 2)
- LIN28B-AS1 (LIN28B antisense RNA 1)
- EIF3J (eukaryotic translation initiation factor 3 subunit J)
- EIF3J-DT (EIF3J divergent transcript)
- MAP1A (microtubule associated protein 1A)
- CTDSPL2 (CTD small phosphatase like 2)

Low copy number (11):
- NPSR1 (neuropeptide S receptor 1)
- SLC15A5 (solute carrier family 15 member 5)
- NPSR1-AS1 (NPSR1 antisense RNA 1)
- ZNF385B (zinc finger protein 385B)
- CPZ (carboxypeptidase Z)
- MAMLD1 (mastermind like domain containing 1)
- GALNT13 (polypeptide N-acetylgalactosaminyltransferase 13)
- IL1RAP (interleukin 1 receptor accessory protein)
- LOC654342
- SMARCA2 (SWI/SNF related BAF chromatin remodeling complex subunit ATPase 2)
- SEPTIN14P20 (septin 14 pseudogene 20)
